Organism: Homo sapiens
Source: Enrichr library DisGeNET
Set type: genes associated with a disease
Resource: https://www.disgenet.org

Genes (27):
- ABCB1 (ATP binding cassette subfamily B member 1)
- ABCC1 (ATP binding cassette subfamily C member 1 (ABCC1 blood group))
- CHPT1 (choline phosphotransferase 1)
- CRP (C-reactive protein)
- CSF3 (colony stimulating factor 3)
- CYP3A5 (cytochrome P450 family 3 subfamily A member 5)
- DHDDS (dehydrodolichyl diphosphate synthase subunit)
- ERCC2 (ERCC excision repair 2, TFIIH core complex helicase subunit)
- FGFR4 (fibroblast growth factor receptor 4)
- FMO3 (flavin containing dimethylaniline monoxygenase 3)
- GPT (glutamic--pyruvic transaminase)
- ITPA (inosine triphosphatase)
- KDM5D (lysine demethylase 5D)
- MBL2 (mannose binding lectin 2)
- MDM2 (MDM2 proto-oncogene)
- MDM4 (MDM4 regulator of p53)
- MSH3 (mutS homolog 3)
- MTHFR (methylenetetrahydrofolate reductase)
- SLCO1A2 (solute carrier organic anion transporter family member 1A2)
- TP53 (tumor protein p53)
- TPMT (thiopurine S-methyltransferase)
- TREM1 (triggering receptor expressed on myeloid cells 1)
- UGT1A (UDP glucuronosyltransferase family 1 member A complex locus)
- UGT1A1 (UDP glucuronosyltransferase family 1 member A1)
- UGT1A7 (UDP glucuronosyltransferase family 1 member A7)
- XRCC1 (X-ray repair cross complementing 1)
- ZIC3 (Zic family zinc finger 3)

Set: Febrile Neutropenia
